insulin binding
Rattus norvegicus, Gene Ontology annotations

Binding to insulin, a polypeptide hormone produced by the islets of Langerhans of the pancreas in mammals, and by the homologous organs of other organisms.

Identifier: GO:0043559
Parent terms: is a protein binding; is a peptide hormone binding
Aspect: molecular function
Evidence codes: IDA direct assay; IEA electronic annotation; IMP mutant phenotype; ISO sequence orthology

Genes annotated directly (5):
- C2cd2l (C2CD2-like): enables, IEA; ISO
- Ide (insulin degrading enzyme): enables, IMP PMID:15749695; IEA; ISO
- Igf1r (insulin-like growth factor 1 receptor): enables, ISO
- Insr (insulin receptor): enables, IMP PMID:12850498; IDA PMID:17023527; IMP PMID:17023527; IDA PMID:2180315; 2 more
- Pik3r1 (phosphoinositide-3-kinase regulatory subunit 1): enables, ISO
